microRNA set: Highly expressed in Neural progenitor cell derived
Species: Homo sapiens
Database: miEAA, Cellular miRNAome Highly expressed mature

microRNAs (11):
- hsa-miR-103a-3p
- hsa-miR-10a-5p
- hsa-miR-148a-3p
- hsa-miR-20a-5p
- hsa-miR-21-5p
- hsa-miR-26a-5p
- hsa-miR-27a-3p
- hsa-miR-30a-5p
- hsa-miR-30d-5p
- hsa-miR-92a-3p
- hsa-miR-99b-5p
